positive regulation of coagulation
Homo sapiens, Harmonizome dataset GO Biological Process Annotations 2023

Any process that activates or increases the frequency, rate or extent of coagulation. (Gene Ontology, GO_0050820)

Link: http://amigo.geneontology.org/amigo/term/GO_0050820
Set type: biological process
Association: gene-biological process associations from curated gene annotations
Measurement: association by literature curation

Genes (12):
APOH DMTN EMILIN1 EMILIN2 ENPP4 F12 F2 F2R HPSE SERPINE1 ST3GAL4 THBS1
